anterior segment dysgenesis 3
Xenopus tropicalis, Alliance of Genome Resources disease annotations

An anterior segment dysgenesis that has material basis in heterozygous mutation in the FOXC1 gene on chromosome 6p25.

Identifier: DOID:0080608
Synonyms: ASGD3; FOXC1-RELATED ANTERIOR SEGMENT DYSGENESIS; glaucoma iridogoniodysplasia, familial; IGDA; IRID 1; IRID1
Parent terms: is a autosomal dominant disease; is a anterior segment dysgenesis; is a glaucoma
Evidence codes: IEA electronic annotation

Associated genes (1):
- foxc1 (forkhead box C1): implicated via orthology, IEA based on FOXC1 (Hsa)
